vesicle targeting, trans-Golgi to periciliary membrane compartment (GO:0097712)
Homo sapiens, miEAA, GO Annotations indirect mature

microRNAs (26):
- hsa-miR-99a-3p
- hsa-miR-941
- hsa-miR-495-3p
- hsa-miR-6796-3p
- hsa-miR-192-5p
- hsa-miR-6768-3p
- hsa-miR-215-5p
- hsa-miR-524-5p
- hsa-miR-4782-3p
- hsa-miR-520d-5p
- hsa-miR-99b-3p
- hsa-miR-548an
- hsa-miR-4445-5p
- hsa-miR-375-3p
- hsa-miR-145-5p
- hsa-miR-197-3p
- hsa-miR-411-5p
- hsa-miR-4484
- hsa-miR-381-5p
- hsa-miR-4304
- hsa-miR-219a-5p
- hsa-miR-6866-5p
- hsa-miR-508-3p
- hsa-miR-6766-3p
- hsa-miR-4448
- hsa-miR-5688
